Gene set: PMC3564263-msb201265-s8.xls-Up-regulated genes-Carbohydrate Metabolism
Species: Homo sapiens
Database: Enrichr library Rummagene signatures
Study: PMC3564263
Set type: gene sets mined from supplementary tables of open-access papers
Resource: https://rummagene.com/

Labelled up (73):
ABCC1, ABCC2, ABO, ADH7, ALDH9A1, ARSK, B4GALT6, BPGM, BTK, C1QL1, CHIT1, CHRAC1, DBT, DDI2, DUSP10, DUSP16, DUSP26, DUSP7, DUSP9, ECHDC3, EDEM1, EMID1, EPM2A, FOXJ3, FOXK2,
FOXM1, GALNT2, GALT, GLB1L, GPT2, GYG1, JAK2, LCK, LDHB, MAN2A2, MAPK8, MAPK9, MAT2B, MDH1, MFSD8, MNS1, NANS, OAT, PELP1, PGK1, PGM2L1, PHKG2, PKM, POLE4, PPP1R3C,
PPP3CB, PPP3CC, PTK2, REEP6, RGN, SAT2, SDHD, SGSH, SLC2A1, SLC2A14, SLC2A3, SLC35A5, SORBS2, SRPK2, ST6GAL1, ST6GALNAC2, TDRKH, TEC, TGDS, TKTL1, TPI1, TRIM72, TRIM75
